Organism: Homo sapiens
Source: Harmonizome dataset GO Biological Process Annotations 2025
Set type: biological process
Association: gene-biological process associations from curated gene annotations
Measurement: association by literature curation

Genes (7):
LTF, TYROBP, NOTCH2, FBXW7, FBN1, LILRB1, SIGLEC15

Set: regulation of osteoclast development
Any process that modulates the frequency, rate or extent of osteoclast development. (Gene Ontology, GO_2001204)
Link: http://amigo.geneontology.org/amigo/term/GO:2001204
